Organism: Drosophila melanogaster
Source: Gene Ontology annotations
Aspect: biological process
Evidence codes: IMP mutant phenotype

Genes annotated directly (3):
- alka (alkaliphile): involved in, IMP PMID:28380364
- SecCl (Secretory chloride channel): involved in, IMP PMID:28380364
- Grd (Glycine receptor): involved in, IMP PMID:28380364

GO term: negative regulation of neuronal action potential
Any process that stops, prevents or reduces the frequency, rate or extent of neuronal action potential.
Identifier: GO:1904456
Synonyms: down regulation of neuronal action potential; down-regulation of neuronal action potential; downregulation of neuronal action potential
Parent terms: is a negative regulation of action potential; is a negative regulation of transmission of nerve impulse; is a regulation of neuronal action potential
Regulates: negatively regulates neuronal action potential
